# MRPS10

Organism: Homo sapiens
Source: Enrichr library BioPlex 2017
Set type: proteins that physically interact with the named protein or belong to its complex
Resource: http://bioplex.hms.harvard.edu/

Genes (14):
AURKAIP1, DAP3, MRPS11, MRPS15, MRPS27, MRPS31, MRPS34, RPL18, SNRNP70, TRA2A, TRMT10B, ZBTB48, ZC3H3, ZNF707
